Organism: Homo sapiens
Source: Probes & Drugs

Targets (4):
- ADORA1 (adenosine A1 receptor): cellular pActivity 5.98
- ADORA2A (adenosine A2a receptor): cellular pActivity 5.5
- ADORA2B (adenosine A2b receptor): cellular pActivity 7.27
- ADORA3 (adenosine A3 receptor): cellular pActivity 9.74

Compound: PD134521
